Disease: congenital myopathy 21
Species: Danio rerio
Database: Alliance of Genome Resources disease annotations
Description: A congenital myopathy that is characterized by diaphragmatic weakness and spinal rigidity and that has material basis in homozygous mutation in the DNAJB4 gene on chromosome 1p31.
Identifier: DOID:0081353
Synonyms: CMYO21; CMYP21; congenital myopathy 21 with early respiratory failure
Parent terms: is a autosomal recessive disease; is a congenital myopathy; is a respiratory failure
Evidence codes: IEA electronic annotation

Associated genes (5):
- dnajb13 (DnaJ heat shock protein family (Hsp40) member B13): implicated via orthology, IEA based on SIS1 (Sce)
- dnajb1a (DnaJ heat shock protein family (Hsp40) member B1a): implicated via orthology, IEA based on SIS1 (Sce)
- dnajb1b (DnaJ heat shock protein family (Hsp40) member B1b): implicated via orthology, IEA based on SIS1 (Sce)
- dnajb4 (DnaJ heat shock protein family (Hsp40) member B4): implicated via orthology, IEA based on DNAJB4 (Hsa), SIS1 (Sce)
- dnajb5 (DnaJ heat shock protein family (Hsp40) member B5): implicated via orthology, IEA based on SIS1 (Sce)
